Gene list: PMC7935942 F5
Species: Homo sapiens
Database: Enrichr library PFOCR Pathways 2023
Study: PMC7935942
Set type: genes read from a pathway figure of a published paper
Resource: https://pfocr.wikipathways.org/

Genes (9):
CAT, GPBAR1, IL17A, IL17F, PLCB3, PTPN7, SAA1, SAA2, TIMP2
